Organism: Mus musculus
Source: Rat Genome Database disease ontology annotations
Evidence codes: IEP expression pattern; IMP mutant phenotype; ISO sequence orthology

Genes annotated directly (9):
- Stat2 (signal transducer and activator of transcription 2): susceptibility, IMP PMID:28278235; ISO PMID:29746837
- Ppp1r15a (protein phosphatase 1, regulatory subunit 15A): IEP PMID:30241539
- Ddit3 (DNA-damage inducible transcript 3): IEP PMID:30241539
- Ern1 (endoplasmic reticulum to nucleus signalling 1): IEP PMID:30241539
- Atf4 (activating transcription factor 4): IEP PMID:30241539
- Xbp1 (X-box binding protein 1): IEP PMID:30241539
- Atg16l1 (autophagy related 16 like 1): ISO from CTD PMID:28694387
- Hspa5 (heat shock protein family A (Hsp70) member 5): IEP PMID:30241539
- Edem1 (ER degradation enhancer, mannosidase alpha-like 1): IEP PMID:30241539

Disease: Zika fever
A viral infectious disease that has material basis in Zika virus (Orthoflavivirus zikaense), which is transmitted by Aedes aegypti mosquitoes and targets neural progenitor cells and neuronal cells in all stages of maturity and has symptom fever, has symptom rash, has symptom headaches and has symptom joint pain.
Identifier: DOID:0060478
Synonyms: Zika virus disease; Zika virus infection
Parent terms: is a Flavivirus Infections; is a Arbovirus Infections
